# regulation of cholesterol transport

Organism: Homo sapiens
Source: miEAA, miRPathDB GO Biological process mature

microRNAs (6):
- hsa-miR-138-5p
- hsa-miR-126-3p
- hsa-miR-1249-3p
- hsa-miR-9-5p
- hsa-miR-199a-5p
- hsa-miR-34a-3p
